Transcription factor: ZNF813 (zinc finger protein 813)
Species: Homo sapiens
Database: ChEA3 tissue library, lymphatic
Content: genes co-expressed with the factor in samples of this tissue

Co-expressed genes (300):
ZNF765, CREB1, DET1, ZNF525, ZNF761, IPO5P1, RP11-611O2.3, FBXW8, OBI1, ZFP90, PARG, LINC01347, SLC25A51, CSNK1G1, PDXDC2P, KCNJ13, HLA-L, RP11-1023L17.1, GPATCH2L, ZC3H6, ZNF785, PARGP1, TAF1, ZNF345, KIF27,
KNOP1, ZNF969P, ROCK1, ZNF154, STXBP4, ZNF605, FBXO24, PDPK2P, BMS1, LRRC37BP1, LINC00680, SUGT1P2, POLR1HASP, TPTE2P2, GANC, DCP1A, BMS1P4, CCDC150P1, RP11-113D6.10, CH17-472G23.2, MRPS31P4, TMEM191C, SYNJ2BP, CCDC200, USP3,
PIGBOS1, BRI3BP, ZRANB1, SLC71A3P, ZKSCAN2, CASP8AP2, ZNF518A, DUSP19, OR2C3, WHAMMP3, ERCC4, FER1L5, ACSM3, WDR89, HERC2P4, TRIM17, GNRHR, GTF2IP12, ZC3H10, RP11-177B4.1, ZNF383, RP11-15H20.8, ZNF550, R3HDM2, ANKRD20A5P,
RP3-461F17.3, SUGT1P3, TMF1, CCDC180, LASP1NB, RP11-574E24.3, CROCCP3, NBPF1, RBBP4P2, SMIM8, FDPSP7, CTD-2666L21.1, DMAC2L, ZNF286B, HMBOX1, RPL23AP87, RP11-27I1.4, RP11-458D21.5, WASHC2EP, ZNF778, RP11-252A24.2, STRIP1, AC009120.3, THUMPD3, RP1-283E3.4,
GPR79P, RP11-505K9.4, MRPS31P5, MRPL35P3, PDXDC1, AC004381.8, PDPK1, ARMH4, LRIG2, BMS1P2, CSNK2A1, RBM4B, C2orf92, RFX4, IFT70B, SLC30A5, RP11-495P10.10, RP11-50E11.2, RP11-504P24.3, AC093642.5, XX-CR54.1, PRPF18, ANKRD18CP, CSPG4P11, RP11-84A14.6,
GTF2IP7, KDM4A, ALG1L2, RPL23AP53, LINC00674, RP11-6B6.3, ZNF718, EAF1, ZBTB45P1, RP13-33H18.1, RP11-407P15.1, RNY4P13, RPL23AP34, PFN1P3, PPP1R2, RP11-453E17.3, HSFY2, TPTE, TAB3, TRGV1, SCAMP1, RP11-128B16.5, RP11-402G3.3, CD99P1, C16orf82,
AC005779.2, OR7E126P, BMS1P7, RP11-382B18.5, XX-FW81066F1.2, RP11-402G3.5, SMURF2P1, AF011889.5, HCG22, ALX3, AC016582.2, CST13P, RP5-937E21.8, AC096579.13, INCA1, PDZK1P1, TUBA3C, PPP1R9B, PFN1P4, CXorf51B, H2BC1, ERVMER34-1, JRK, AC007875.2, RP11-58E21.1,
DEFB109D, TRPC5OS, CSPG4P10, CTD-2547E10.6, AC010980.2, RP11-262H14.11, AC010547.9, VPS11, SUGT1, Z97634.3, CCDC196, EIF4ENIF1, ANKRD20A11P, RP11-343C2.7, TSSK1B, TAOK1, MLYCD, UBE2Q2P1, CCDC192, ERICH6, NKAPP1, NBPF5P, AC005154.7, RP11-111F5.5, TANGO6,
PPP1R2B, ZNF629, RP11-123K3.4, RP11-23J9.7, GS1-259H13.13, CATSPERZ, RP11-55J15.2, INHCAP, PFN1P6, ADAM7, MOSMO, RPS21P4, PPP1R2P1, ATE1OSP, RP11-690I21.3, RP11-274B21.13, RP11-23J9.6, SUGT1P1, PUS7L, ADAM20P1, DEFB109B, RP11-43F13.1, OR5BK1P, INSL6, GLUD1P2,
AC130709.1, CTD-2313N18.7, RP3-511B24.5, PFN1P8, AC000095.12, RP3-465N24.5, C1QTNF3-AMACR, ZNF322, RP1-172N19.1, CERS6, ZBED1, GFOD3P, OR7E47P, RP11-303G3.6, ZNF717, SPOPL, RIOX1, RP11-894J14.5, RNASE11, ADRB3, NOL12, HCG27, SMIM2, STPG4, ENPP7P1,
GS1-114I9.3, TUBA3E, VMA12, RP11-73B2.6, RP11-1223D19.1, MATN1, RP11-885B4.2, PCDHGA1, SRP54-AS1, FUT4, AC068279.3, RP11-322N21.2, CDIPTOSP, PGBD4P3, RP11-104G3.2, ST3GAL1P1, RP11-141C7.2, RP13-210D15.9, RPL23AP1, DCAF8L2, LRRC7, RP11-343C2.9, SERGEF, PSPC1P1, PKD1L3,
RP11-206L10.8, RP11-295P9.13, FAM238A, HSPA14, SEC22B, GAN, RP11-795F19.5, MIPEPP3, ZCCHC18, DNAAF4, CDC42EP3, FAM236A, ACYP2, XXBAC-BPG32J3.20, RP1-302G2.5, ZNF705EP, RAB28P5, TMC3, CENPBD1P, ESRRAP2, GCSHP3, WEE2, ULK4P2, ABO, LCORL
